Organism: Homo sapiens
Source: GTRD 20.06
Method: at least one ChIP-seq meta-cluster of the factor in the promoter, -1000 to +100 bp from the transcription start site

Bound genes (1820):
AAGAB, AARS1, AASDHPPT, ABHD16A, ABLIM1, AC002401.4, AC005256.1, AC005332.4, AC005759.1, AC006058.3, AC008280.3, AC008572.1, AC008735.2, AC008897.2, AC010201.1, AC010327.5, AC010504.1, AC010761.2, AC012313.9, AC015849.2, AC016773.1, AC020659.2, AC020934.2, AC022916.1, AC026124.2,
AC026458.2, AC027031.2, AC048344.4, AC068205.2, AC069213.1, AC073389.1, AC073842.2, AC078850.2, AC080188.1, AC087190.2, AC087388.1, AC092265.1, AC093503.1, AC096992.2, AC097532.2, AC100778.3, AC100791.2, AC104187.1, AC105137.2, AC108142.1, AC114271.1, AC114956.1, AC117394.2, AC139530.1, AC144831.1,
AC145285.3, AC231533.1, AC242426.2, AC242426.3, AC245014.1, AC245014.3, AC245041.2, ACAA1, ACACB, ACD, ACIN1, ACKR2, ACOT9, ACOX2, ACP2, ACP6, ACTB, ADAMTS6, ADD3-AS1, ADGRF5, ADGRG1, ADGRL1, ADGRV1, ADNP, ADPRS,
ADRA1D, ADRM1, ADSL, AFF1, AGBL5, AGBL5-AS1, AHI1, AHI1-DT, AHNAK, AK1, AK2, AK6, AKAP1, AKAP1-DT, AKAP3, AKAP8L, AKIRIN1, AKR1A1, AKT1S1, AKT2, AL021878.2, AL022157.1, AL109811.4, AL137802.2, AL160313.1,
AL161729.1, AL161756.1, AL356441.1, AL358790.1, AL358933.1, AL359711.2, AL360012.1, AL365436.2, AL451042.1, AL451085.1, AL513314.2, ALCAM, ALDH4A1, ALG1, ALG13, ALKBH5, ALPK2, AMIGO3, AMOTL2, ANAPC13, ANKMY2, ANKRD10, ANKRD12, ANKRD13A, ANKRD17,
ANKRD36, ANO10, ANP32E, ANXA8, ANXA9, AP001107.3, AP001267.1, AP003068.1, AP005329.3, AP3S1, AP4M1, APMAP, APTX, AQP7, ARAP1, ARF4, ARFRP1, ARHGAP11B-DT, ARHGAP27, ARHGAP42-AS1, ARHGEF17, ARHGEF37, ARID1A, ARID4B, ARL6IP6,
ARMH3, ARPC4, ARPC4-TTLL3, ARPC5, ARPC5L, ARRB2, ARRDC1, ASAH1, ASH1L, ASPM, ATAD5, ATF6-DT, ATF7, ATF7-NPFF, ATG101, ATG12, ATG16L2, ATG7, ATM, ATP13A4, ATP5F1E, ATP5MG, ATP5PD, ATP6V0C, ATP6V0E1,
ATP6V1C1, ATP6V1H, ATP8A1, ATPSCKMT, ATRAID, ATRNL1, ATXN2L, B3GALT4, B3GALT6, BAZ2A, BBIP1, BBLN, BBS4, BCAR3, BCCIP, BCKDHA, BCL2L12, BCL2L13, BCL6, BCL7B, BCL9, BICD1-AS1, BLM, BLNK, BLOC1S6,
BLTP2, BNIP1, BOLA1, BORCS7, BRAT1, BRF2, BSCL2, BTAF1, BTBD10, BTBD8, BUD13, BUD13-DT, BX284668.6, BZW1, BZW2, C10orf143, C10orf88B, C11orf68, C14orf93, C18orf32, C19orf25, C19orf44, C21orf91, C5orf15, C5orf34,
C6orf62, C8orf74, C8orf82, CA13, CACNB3, CAGE1, CALCOCO1, CALD1, CALM3, CALR3, CAPN10, CAPN6, CAPS2, CASP8, CASZ1, CATSPER1, CATSPERG, CBLL1, CBY1, CCAR2, CCDC14, CCDC171, CCDC82, CCDC85C, CCDC88A,
CCDC88B, CCDC9, CCDC92B, CCNA1, CCNB3, CCND1, CCND2, CCND3, CCNT2, CCSAP, CCT5, CCZ1B, CD109, CD151, CD164, CD9, CDC40, CDC42SE1, CDC45, CDC7, CDCA7L, CDH26, CDIPT, CDIPTOSP, CDK13,
CDK16, CDK2AP2, CDK5, CDKL3, CDKN2C, CDON, CDT1, CDV3, CELSR3, CENPE, CENPN, CENPP, CENPU, CEP192, CEP250, CEP55, CEP57L1, CEP63, CEP72, CEP95, CES2, CFAP221, CFAP298, CFAP298-TCP10L, CFAP36,
CFAP418, CFAP68, CFAP77, CFAP96, CFB, CHCHD1, CHCHD2, CHD6, CHD8, CHID1, CHMP2A, CHMP3, CHMP4A, CHPF, CHRAC1, CHST11, CIAO2B, CIC, CIP2A, CIRBP, CITED1, CIZ1, CLASP1, CLCA2, CLCN2,
CLN6, CLN8, CLN8-AS1, CMC2, CNIH2, CNNM2, CNOT10, CNOT6, CNOT9, COG2, COL9A3, COMMD6, COMTD1, COPS4, COPS5, COPS8, COPS8-DT, COQ10B, COQ6, COQ8B, COTL1, COX18, COX20, CPAP, CPE,
CPEB3, CPEB4, CPNE1, CPSF2, CPSF3, CREB1, CREB3L4, CREBRF, CRTC3-AS1, CRY1, CRYZL1, CSMD2, CSNK1A1, CSNK1D, CSNK2A1, CSPP1, CSTA, CSTB, CTNNBIP1, CTSB, CTU1, CUL2, CUL4B, CUL9, CWC27,
CWF19L2, CXCL8, CXXC5, CYP51A1, CYP51A1-AS1, CYREN, CYTH1, DAP3, DAW1, DAXX, DBT, DCAF11, DCAF8, DCUN1D3, DDAH2, DDIAS, DDIT4-AS1, DDX11, DDX11-AS1, DDX19B, DDX5, DDX54, DDX59, DENND2B, DGAT2,
DGAT2-DT, DHRS9, DHX57, DIAPH1, DIS3L, DISP3, DKK1, DLGAP1-AS6, DLGAP5, DLST, DMAP1, DMXL1, DNAAF3, DNAAF9, DNAJA1, DNAJB11, DNAJC14, DNAJC28, DNAJC5, DNM1, DNMT1, DOCK4, DOCK8, DOHH, DOT1L,
DPH3, DPM1, DPP9, DRAM1, DRAP1, DRG2, DTNA-AS1, DTWD2, DUBR, DUS4L, DUSP23, DUSP7, DUT, DUT-AS1, DVL2, DZIP1L, DZIP3, E2F6, EBAG9, ECE1, EDC4, EED, EEF1A1, EEF1A1P23, EEF1D,
EEF2K, EEF2KMT, EGLN2, EHD2, EID1, EIF1, EIF1B, EIF2A, EIF2AK3, EIF2AK3-DT, EIF2AK4, EIF2D, EIF3B, EIF4A1, EIF4ENIF1, EIF4G3, ELAVL1, ELAVL2, ELF1, ELL, ELOVL1, ELP2, ELP3, EMC3, EMG1,
EMG1-1, EMSY-DT, ENDOV, ENO3, ENPP2, ENSG00000004866, ENSG00000120709, ENSG00000141979, ENSG00000158747, ENSG00000171570, ENSG00000175170, ENSG00000176912, ENSG00000177822, ENSG00000180385, ENSG00000181222, ENSG00000183514, ENSG00000196605, ENSG00000196741, ENSG00000196826, ENSG00000200084, ENSG00000203441, ENSG00000203761, ENSG00000204055, ENSG00000206828, ENSG00000213904,
ENSG00000215067, ENSG00000215790, ENSG00000217372, ENSG00000223508, ENSG00000223725, ENSG00000224032, ENSG00000225263, ENSG00000225806, ENSG00000226604, ENSG00000226803, ENSG00000226819, ENSG00000227543, ENSG00000227946, ENSG00000228265, ENSG00000228350, ENSG00000228393, ENSG00000228624, ENSG00000228782, ENSG00000229666, ENSG00000230310, ENSG00000231304, ENSG00000233396, ENSG00000233797, ENSG00000233937, ENSG00000234509,
ENSG00000234784, ENSG00000235042, ENSG00000235790, ENSG00000235944, ENSG00000237054, ENSG00000237352, ENSG00000238279, ENSG00000239523, ENSG00000242242, ENSG00000242759, ENSG00000243491, ENSG00000244619, ENSG00000245281, ENSG00000245526, ENSG00000245750, ENSG00000248884, ENSG00000249494, ENSG00000249650, ENSG00000253133, ENSG00000253395, ENSG00000253582, ENSG00000253618, ENSG00000254732, ENSG00000254860, ENSG00000254929,
ENSG00000255073, ENSG00000255104, ENSG00000255339, ENSG00000257488, ENSG00000257830, ENSG00000258325, ENSG00000258636, ENSG00000258704, ENSG00000258728, ENSG00000259215, ENSG00000259784, ENSG00000259826, ENSG00000260007, ENSG00000260170, ENSG00000260352, ENSG00000260519, ENSG00000260572, ENSG00000260669, ENSG00000260778, ENSG00000261147, ENSG00000261427, ENSG00000261553, ENSG00000261604, ENSG00000261717, ENSG00000262481,
ENSG00000262660, ENSG00000263307, ENSG00000264187, ENSG00000264538, ENSG00000264545, ENSG00000265799, ENSG00000267140, ENSG00000267278, ENSG00000267905, ENSG00000270084, ENSG00000270136, ENSG00000270316, ENSG00000270344, ENSG00000270876, ENSG00000271380, ENSG00000271631, ENSG00000272081, ENSG00000272146, ENSG00000272273, ENSG00000272916, ENSG00000273155, ENSG00000273249, ENSG00000273345, ENSG00000273596, ENSG00000274836,
ENSG00000277072, ENSG00000277108, ENSG00000278013, ENSG00000279422, ENSG00000279601, ENSG00000279602, ENSG00000280326, ENSG00000280426, ENSG00000280893, ENSG00000281311, ENSG00000283143, ENSG00000283263, ENSG00000283590, ENSG00000283635, ENTPD3-AS1, ENTPD6, ENY2, EPG5, EPHB2, EPHX1, EPN1, EPS15, ERCC5, ERCC6L2, ERCC6L2-AS1,
ERI2, ESR2, ESRRG, ESYT1, ESYT2, ETNK1-DT, ETV2, EWSR1, EXOSC5, EXOSC6, F3, FAABTP, FABP3, FABP5P3, FAIM2, FAM110A, FAM120C, FAM133B, FAM156A, FAM157A, FAM161B, FAM162A, FAM185A, FAM20B, FAM21EP,
FAM227A, FAM228B, FAM229B, FAM43A, FAM86C1P, FAM86DP, FAM86FP, FAM86JP, FANCI, FARS2, FASTK, FBLN1, FBLN2, FBXL14, FBXO15, FBXO24, FBXO33, FBXW7, FCHO1, FCHO2, FCHSD2, FCRLA, FER, FGFR1OP2, FIRRE,
FKBP8, FLCN, FLOT1, FMC1-LUC7L2, FOS, FOSL1, FOSL2, FRAT1, FRAT2, FRMD5, FRMD6, FSIP1, FSTL3, FUS, FUT8, FUZ, FYTTD1, FZR1, GABARAPL1, GABPB2, GALE, GALNT10, GALT, GANC, GARNL3,
GAS7, GASK1B, GASK1B-AS1, GATAD2A, GATC, GBA1LP, GCA, GCLC, GDF15, GDF5, GDF9, GEMIN2, GET3, GFI1B, GFPT2, GGA1, GGPS1, GHR, GINS2, GIPC1, GLCCI1, GLI3, GLMN, GNAL, GNAS,
GNB2, GNG3, GNL1, GOLGA3, GOLM2, GPAT4, GPATCH2, GPATCH3, GPI, GPR108, GPR173, GPR180, GPS2, GRAMD2B, GRB7, GRIP1, GRIPAP1, GRPEL2, GSE1, GSEC, GSPT1, GSTO2, GTF3C2, GTF3C2-AS2, GTF3C3,
H1-3, H1-4, H2AC20, H2AC21, H2BC17, H2BC21, H2BC6, H3C12, H4C11, H4C3, H4C4, HACD2, HADHA, HADHB, HAGHL, HAP1, HAPSTR1, HAUS8, HDAC1, HDAC2, HDLBP, HECTD4, HELLS, HERC4, HEXIM1,
HEY1, HGSNAT, HIGD2B, HINT2, HINT3, HIST1H3C, HMGA2-AS1, HMGB1, HMGCL, HMGCR, HMOX2, HNRNPH3, HNRNPL, HNRNPUL1, HNRNPUL2, HNRNPUL2-BSCL2, HSD17B8, HSPA1A, HSPA1B, HSPA1L, HSPA8, HTR5A, HYAL2, HYOU1, IBA57,
IBA57-DT, IDH1, IDI1, IER2, IFI16, IFIH1, IFRD1, IFT122, IFT46, IFT52, IFT70B, IFT74, IL23A, IL6ST, INAVA, INKA2, INKA2-AS1, INO80C, INPP5K, INTS10, INTS13, IQCH, IRF2BP1, IRF3, ISG20,
ISLR2, IST1, ITFG2, ITFG2-AS1, ITGB1BP1, ITGB3BP, ITPRIPL2, ITSN1, JMJD1C, JMJD4, JMJD7, JMJD7-PLA2G4B, JRKL, JUN, JUP, KANSL1, KANSL3, KAZALD1, KAZALD1-DT, KBTBD11-OT1, KBTBD3, KCNAB2, KCNIP2-AS1, KCTD2, KDM4C,
KDSR, KGD4, KIAA0586, KIAA0753, KIAA2013, KLHL22, KLHL28, KMT2C, KMT2E, KMT5A, KRT5, KRT7, KRT7-AS, KRT86, KTN1, KTN1-AS1, LANCL2, LARP4, LATS2, LGALS1, LGMN, LIN54, LINC00869, LINC00870, LINC00881,
LINC00910, LINC00941, LINC01315, LINC01336, LINC01607, LINC01775, LINC01852, LINC02018, LINC02029, LINC02112, LINC02236, LINC02453, LINC02614, LINC03140, LINC03143, LIPE, LIPT1, LNCOC1, LNPEP, LOC100288637, LOC100996437, LOC101926907, LOC105369167, LOC105370792, LOC105372430,
LOC105374768, LOC124900372, LOC124902923, LOC124904154, LOC124904631, LOC124904795, LOC124905716, LOC127814295, LPAR5, LPXN, LRATD2, LRCH4, LRP10, LRPPRC, LRRC14, LRRC41, LRRC47, LRSAM1, LSG1, LSR, LTBP4, LUARIS, LYRM1, LYRM4, MAD1L1,
MADD, MAF, MAGIX, MAGOH, MAGOH-DT, MAGOHB, MAN2A2, MANBA, MAOA, MAP3K14, MAP3K9, MAP3K9-DT, MAP7D1, MAPK11, MARCHF10, MARF1, MAST4, MAT1A, MAT2A, MBD4, MBNL1, MBNL3, MBOAT7, MBTD1, MCFD2,
MCL1, MCM4, MCM7, MCRIP2, MCTP2, MDK, MDM2, MDP1, MEAK7, MECOM, MED15, MED18, MED19, MED24, MED26, MEIG1, MEIS1, MEIS2, MEMO1, MFN1, MGRN1, MIA2, MIA2-AS1, MIA3, MIB1,
MIB2, MICAL3, MICALL1, MICB, MICOS10, MIR100HG, MIR1289-1, MIR130AHG, MIR210, MIR210HG, MIR3189, MIR378D2HG, MIR4530, MIR4733, MIR4757, MIR5087, MIR548AW, MIR5689HG, MIR583, MIR7-3, MIR7-3HG, MITD1, MIX23, MLEC, MLLT6,
MLST8, MMP14, MNT, MOB4, MOCS3, MORN2, MORN5, MPHOSPH6, MPND, MRE11, MROH8, MRPL12, MRPL13, MRPL30, MRPL43, MRPL46, MRPL53, MRPS11, MRPS24, MRPS27, MSH4, MSX1, MTAP, MTBP, MTCH1,
MTDH, MTERF3, MTMR14, MTMR4, MTNAP1, MTO1, MTPN, MYD88, MYG1, MYH9, MYL12-AS1, MYL12A, MYL12B, MYL6, MYL6B-AS1, MYO9B, MYORG, MYT1, N4BP1, NAB1, NABP2, NANOS3, NBDY, NBEAL1, NBPF1,
NBPF11, NBPF12, NBPF3, NCAPD3, NCOA2, NDC80, NDE1, NDOR1, NDST2, NDUFA6, NDUFA6-DT, NDUFA9, NDUFAF1, NDUFB1, NDUFB2, NDUFB5, NDUFB8, NDUFV2-AS1, NDUFV3, NECAB3, NECTIN3, NEU3, NF1, NFIC, NFKB2,
NFKBIB, NFKBID, NFXL1, NGEF, NKAP, NLGN2, NMRAL1, NOCT, NOL8, NOLC1, NOP56, NPAT, NPB, NR1H3, NR6A1, NRM, NRSN2-AS1, NT5C3A, NT5DC3, NUDCD1, NUDT16, NUDT16-DT, NUDT9, NUF2, NUMA1,
NUMBL, NUP43, NUS1, NXN, OGA, OGG1, OIP5-AS1, ONECUT3, OPA1, OPA3, ORMDL1, OSBP, OTUB1, OXNAD1, OXR1, PA2G4, PACSIN2, PADI1, PAFAH1B3, PAICS, PAN2, PARD6A, PARK7, PAXIP1, PAXIP1-DT,
PCBP2, PCDH7, PCGF1, PCLAF, PCNX4, PCNX4-DT, PCSK4, PCSK7, PCYOX1L, PDE2A, PDE4DIP, PDIK1L, PDP1, PDPR2P, PDXDC1, PDXDC2P, PDXDC2P-NPIPB14P, PEF1, PEMT, PER2, PEX39, PFDN4, PGGT1B, PGM3, PHB2,
PHF1, PHF11, PHF12, PHIP, PHKA2, PHLDB1, PHLDB2, PHRF1, PI4KA, PICALM, PIF1, PIGL, PIK3CB, PIK3R1, PIK3R3, PIKFYVE, PIP4K2B, PIP5K1A, PIPOX, PISD, PJA2, PKIA, PKM, PKNOX1, PLCD3,
PLEKHA8, PLEKHB2, PLEKHG5, PLPP6, PLS1, PLXNA2, PLXNA3, PLXNB1, PMF1, PMF1-BGLAP, PMM1, PMS1, PMVK, PNISR, PNMA1, PNN, PNPLA6, POC1A, POFUT3, POGZ, POLB, POLD1, POLDIP3, POLG, POLG-DT,
POLG2, POLI, POLR1A, POLR1B, POLR1G, POLR2F-AS1, POLR2H, POLR2L, POLR3E, POM121C, PON2, POR, POU2F1, PPAT, PPFIA3, PPFIBP1, PPIA, PPIB, PPM1L, PPOX, PPP1CA, PPP1R13L, PPP1R3F, PPP5D1P, PPP6R1,
PPT2, PPT2-EGFL8, PQBP1, PRCP, PRDM1, PRDM10, PRDM10-DT, PRDX2, PRKAG2, PRKCA, PRKCE, PRKCI, PRKDC, PRKG1-AS1, PRKRIP1, PRLR, PRMT1, PRPF40A, PRR3, PRRC2A, PRRT1, PRRT2, PSIP1, PSMA6, PSMA7,
PSMB9, PSMD7, PSMD7-DT, PSMD8, PTCD2, PTCD3, PTDSS1, PTEN, PTGER4, PTGR1, PTK6, PTOV1, PTOV1-AS1, PTP4A2, PTPRE, PTPRG, PURA, PYGO2, QPCTL, QRICH1, R3HCC1, R3HCC1L, RAB10, RAB14, RAB26,
RAB28, RAB3A, RAB4B, RABEPK, RACK1, RAD17, RAD23A, RAET1K, RAI14, RALA, RALY, RANBP10, RAP2B, RARA, RARG, RAVER1, RBBP6, RBFOX2, RBIS, RBM12, RBM23, RBPJ, RCL1, REEP3, REEP6,
RERE, REXO2, RFX5, RFX7, RGL1, RGS5, RGS9, RHBDD3, RHOF, RIBC1, RIOK1, RIT1, RITA1, RMND5A, RMND5B, RN7SL473P, RNA5SP354, RNA5SP40, RNASEH2B, RNASEH2C, RNASEK, RNASEK-C17orf49, RNF123, RNF14, RNF213-AS1,
RNF214, RNFT1, RNFT1-DT, RNPS1, RNU11, RNU12, RNU2-17P, RNU4-2, RNU5A-1, RNU5D-1, RNU5E-1, RNU5E-4P, RNU5F-1, RNVU1-14, RNVU1-15, RNVU1-2, RNVU1-21, RNVU1-22, RNVU1-24, RNVU1-26, RNVU1-27, RNVU1-28, RNVU1-2A, RNVU1-31, RNVU1-34,
RNVU1-6, ROBO1, ROBO4, RPA3, RPL12, RPL13, RPL19, RPL22, RPL23A, RPL30, RPL35, RPL38, RPL39, RPLP0P2, RPLP1, RPN2, RPRD1B, RPS17, RPS24, RPS27, RPS28, RPS6, RPS6KA4, RPS6KC1, RSL1D1,
RSPH3, RTKN2, RTN4, RTN4RL2, RUBCN, RUSC1, RUSC1-AS1, RUSC2, RWDD2A, S100A10, S100A4, SAC3D1, SACK1E, SAMM50, SAP30BP, SAR1B, SASH1, SBDS, SCAMP3, SCARB1, SCG5, SCNN1A, SCO1, SCO2, SCRIB,
SCUBE1-AS1, SDF4, SECISBP2, SELENOH, SELENOW, SEMA6A, SEPTIN11, SEPTIN2, SEPTIN4-AS1, SEPTIN6, SEPTIN9, SERP1, SESN1, SETD5, SETDB2, SF3B6, SFR1, SGK1, SGK3, SGO1, SGO2, SH3BGRL3, SHANK2, SHARPIN, SHC4,
SHISA4, SHOC2, SHROOM1, SIAE, SIDT2, SIGMAR1, SIN3A, SIRT2, SIX2, SLBP, SLC12A2, SLC12A2-DT, SLC19A2, SLC22A4, SLC22A5, SLC25A16, SLC25A19, SLC25A26, SLC25A28, SLC25A45, SLC26A6, SLC27A5, SLC35B2, SLC35E2B, SLC35F2,
SLC38A4-AS1, SLC39A1, SLC39A6, SLC3A2, SLC41A2, SLC41A3, SLC44A1, SLC5A6, SLC60A2, SLC60A2-DT, SLC66A3, SLC6A15, SLC7A8, SLFN12, SLFN5, SMAGP, SMARCAL1, SMARCD2, SMC1A, SMC3, SMG1, SMIM29-AS1, SNAP29, SNAP47, SNHG25,
SNHG29, SNORA13, SNORA50C, SNORD104, SNORD118, SNORD13, SNORD42B, SNORD49A, SNORD95, SNRNP35, SNRNP70, SNRPD2, SNX8, SOCS5, SOD1, SOD2, SOX12, SP1, SP3, SPA17, SPAG5, SPART, SPATA17, SPATA24, SPATA2L,
SPATA7, SPIN1, SPIN2B, SPRED2, SPRY2, SPRY4, SPTBN5, SPTLC2, SREK1, SREK1IP1, SRI, SRP14-DT, SRP54, SRPK1, SRPK2, SRXN1, SS18, SS18L1, SSB, SSR3, SSRP1, ST7-OT4, STAG3L3, STAP2, STARD13,
STARD3NL, STAT2, STAT5A, STEEP1, STK35, STN1, STRIP2, STT3B, STUB1, STUB1-DT, STX16, STX16-NPEPL1, STX5-DT, SUCLA2, SUCLA2-AS1, SUCO, SUGT1, SUGT1-DT, SUPT4H1, SYAP1, SYN1, SYNCRIP, SYNE1, SYS1, SYS1-DBNDD2,
SYT7, SYTL1, SYVN1, TACC1, TACC3, TACO1, TADA3, TAF12, TAF15, TAF8, TAF9, TAFA2, TAGLN2, TAP1, TARDBP, TARS2, TAS2R1, TAX1BP1, TAX1BP1-AS1, TBC1D12, TBC1D17, TBC1D23, TBCCD1, TBK1, TBX3,
TCAIM, TCAM1P, TCEA1, TCF12, TCF4, TCP11L2, TENM3, TENT2, TENT5B, TFE3, TFEB, THAP7, THAP7-AS1, THBS1, THEM6, THOC6, THUMPD3-AS1, TIGD5, TIMM17B, TIMM21, TIMM9, TIRAP-AS1, TJP2, TJP3, TLCD2,
TLR3, TM4SF1, TM4SF1-AS1, TM7SF2, TM9SF2, TMBIM1, TMEM131, TMEM170A, TMEM18, TMEM198, TMEM198B, TMEM203, TMEM219, TMEM230, TMEM243, TMEM250, TMEM253, TMEM256, TMEM260, TMEM263, TMEM40, TMEM87A, TMEM9B, TMOD3, TMT1B,
TMX2, TMX2-CTNND1, TNC, TNFRSF10A, TNFRSF10A-DT, TNK2, TOB2, TOGARAM1, TOM1L1, TOR1AIP1, TOX4, TP53I3, TP73, TPBG, TPM1, TPM3P9, TPRA1, TPRKB, TPX2, TRAF4, TRAK1, TRAPPC13, TREX1, TRIAP1, TRIM23,
TRIM29, TRIM69, TRIM8, TRIP10, TRIP4, TRIP6, TRIQK, TSC1, TSC22D2, TSEN34, TSFM, TSG101, TSGA10, TSLP, TSNAX, TSNAX-DISC1, TSNAX-DT, TSNAXIP1, TSPAN1, TSPAN10, TSPAN4, TTC7A, TTC9C, TTI2, TTLL11-IT1,
TTLL13, TTLL7, TUBE1, TUFT1, TUT7, TVP23B, TWF1, TWNK, TXLNA, TXNDC17, TYMS, TYW1, UBA1, UBA3, UBAC2, UBB, UBE2A, UBE2B, UBE2D3, UBP1, UBR2, UCHL3, UCKL1, UCN2, UFD1,
UFL1, UFSP2, UGGT2, UIMC1, ULK4, UNC5B, UPP1, UQCR10, UQCRBP2, UQCRC2, UQCRH, UQCRQ, UROS, USE1, USF1, USP15, USP3, USP37, UTP18, VBP1, VCF1, VDR, VILL, VPS26B, VPS37C,
VPS45, VPS72, VPS8, VSIG10L, VWA7, WAS, WASF1, WASF2, WASH3P, WASHC2A, WASL, WASL-DT, WDR12, WDR13, WDR18, WDR24, WDR36, WDR37, WDR4, WDR44, WDR5, WDR5B, WDR5B-DT, WDR73, WRAP53,
WTAP, WWOX, XDH, XKR4-AS1, XKR6, XXYLT1, YJU2, YWHAQ, YY1AP1, Y_RNA, Z93241.1, Z98752.4, Z99572.1, ZBTB1, ZBTB12, ZBTB22, ZBTB25, ZBTB35, ZC3H10, ZCCHC24, ZDHHC2, ZDHHC5, ZDHHC9, ZFAND3, ZFAND3-DT,
ZFP91, ZNF101, ZNF146, ZNF219, ZNF225-AS1, ZNF263, ZNF274, ZNF277, ZNF282, ZNF286A, ZNF286B, ZNF3, ZNF30, ZNF300, ZNF311, ZNF317, ZNF33A, ZNF33B, ZNF383, ZNF41, ZNF410, ZNF449, ZNF45, ZNF470, ZNF470-DT,
ZNF513, ZNF514, ZNF518A, ZNF552, ZNF564, ZNF565, ZNF584, ZNF600, ZNF609, ZNF638, ZNF639, ZNF703, ZNF75D, ZNF761, ZNF765, ZNF774, ZNF821, ZNF845, ZNF865, ZSCAN16-AS1

Factor: BRCA2 (BRCA2 DNA repair associated)
